PMC9528698-NIHMS1835045-supplement-Supp Table 11 9.xlsx-TTN control-Gene TTN
Homo sapiens, Enrichr library Rummagene kinases

Study: PMC9528698
Set type: gene sets mined from supplementary tables of open-access papers
Resource: https://rummagene.com/

Genes (53):
GULP1, ZP1, HCN1, ZBTB16, DLGAP1, NPPB, SKI, SLC6A6, BACH2, DHRS9, DNER, MYL1, PTPRQ, ABTB2, SPOCK1, ADGRF4, AQP9, PROS1, TPM3, COL12A1, MYL4, PPP2R2B, ARHGAP24, KCND2, MAP3K7CL,
DIXDC1, PPP1R27, MID1, ANTXR2, SPRED2, CRIM1, CARMIL1, MMP2, ALDH1A2, ANKS1B, KCNMB2, PLIN2, TRIM59, VWC2L, LDLRAD4, SAMHD1, FKBP5, BICD1, PIP4K2A, STAT4, ATP1B4, CPXM2, NEB, LMOD1, KCNJ3,
PKHD1L1, FOXP2, ANGPT1
